Organism: Bos taurus
Source: Gene Ontology annotations
Aspect: molecular function
Evidence codes: IBA biological aspect of ancestor; IEA electronic annotation

Genes annotated directly (5):
- SOAT2 (sterol O-acyltransferase 2): enables, IBA; IEA
- GCDH (glutaryl-CoA dehydrogenase): enables, IBA
- ACBD3 (acyl-CoA binding domain containing 3): enables, IEA
- ECI2 (enoyl-CoA delta isomerase 2): enables, IEA
- ACADVL (acyl-CoA dehydrogenase very long chain): enables, IBA

Genes annotated directly: enables, IEA; IBA (6):
- ACBD5 (acyl-CoA binding domain containing 5)
- DBIL5 (diazepam binding inhibitor-like 5)
- ACBD4 (acyl-CoA binding domain containing 4)
- ACBD7 (acyl-CoA binding domain containing 7)
- DBI (diazepam binding inhibitor, acyl-CoA binding protein)
- ACBD6 (acyl-CoA binding domain containing 6)

Further genes annotated to more specific terms (3):
LOC100297709 FABP1 PNPLA3

GO term: fatty-acyl-CoA binding
Binding to a fatty-acyl-CoA, any derivative of coenzyme A in which the sulfhydryl group is in thiolester linkage with a fatty acyl group.
Identifier: GO:0000062
Synonyms: fatty-acyl-coenzyme A binding
Parent terms: is a acyl-CoA binding; is a fatty acid derivative binding
Child terms with annotated genes: long-chain fatty acyl-CoA binding (3)
